microRNA set: Gm6792
Species: Mus musculus
Database: miEAA, miRTarBase mature

microRNAs (1):
mmu-miR-301b-3p
